Disease: autosomal recessive intellectual developmental disorder 60
Species: Drosophila melanogaster
Database: Alliance of Genome Resources disease annotations
Description: An autosomal recessive intellectual developmental disorder that has material basis in homozygous mutation in the TAF13 gene on chromosome 1p13.
Identifier: DOID:0081222
Synonyms: INTELLECTUAL DISABILITY, AUTOSOMAL RECESSIVE 60; Mental Retardation, Autosomal Recessive 60; MRT60; TAF13-RELATED CONDITION
Parent terms: is a autosomal recessive intellectual developmental disorder
Evidence codes: IEA electronic annotation

Associated genes (1):
- Taf13 (TBP-associated factor 13): implicated via orthology, IEA based on TAF13 (Hsa)
